short-rib thoracic dysplasia 16 with or without polydactyly
Homo sapiens, GenCC gene-disease validity submissions

Identifier: MONDO:0014915

Genes (1):
- IFT52 (intraflagellar transport 52): limited (autosomal recessive, Ambry Genetics); moderate (autosomal recessive, ClinGen) PMID:15182712 PMID:15930098; strong (autosomal recessive, Labcorp Genetics (formerly Invitae)) PMID:15182712 PMID:15930098; strong (autosomal recessive, G2P) PMID:26880018 PMID:27466190; 1 more
